Gene list: FGFR -> RUNX2 Signaling
Species: Homo sapiens
Database: Enrichr library Elsevier Pathway Collection
Set type: genes taking part in a curated pathway
Resource: http://www.transgene.ru/disease-pathways/

Genes (27):
- FGF7 (fibroblast growth factor 7)
- RASGRF1 (Ras protein specific guanine nucleotide releasing factor 1)
- FGF18 (fibroblast growth factor 18)
- MAPK1 (mitogen-activated protein kinase 1)
- GRB2 (growth factor receptor bound protein 2)
- SHC1 (SHC adaptor protein 1)
- RASGRP1 (RAS guanyl releasing protein 1)
- ITPR1 (inositol 1,4,5-trisphosphate receptor type 1)
- FGFR1 (fibroblast growth factor receptor 1)
- MAP2K2 (mitogen-activated protein kinase kinase 2)
- FGF3 (fibroblast growth factor 3)
- FGF9 (fibroblast growth factor 9)
- FGFR2 (fibroblast growth factor receptor 2)
- FGF8 (fibroblast growth factor 8)
- FGF6 (fibroblast growth factor 6)
- MAP2K1 (mitogen-activated protein kinase kinase 1)
- PLCG1 (phospholipase C gamma 1)
- FGF1 (fibroblast growth factor 1)
- MAPK3 (mitogen-activated protein kinase 3)
- FGF10 (fibroblast growth factor 10)
- FGF5 (fibroblast growth factor 5)
- FGF23 (fibroblast growth factor 23)
- FGF4 (fibroblast growth factor 4)
- RUNX2 (RUNX family transcription factor 2)
- SOS1 (SOS Ras/Rac guanine nucleotide exchange factor 1)
- FGF2 (fibroblast growth factor 2)
- RAF1 (Raf-1 proto-oncogene, serine/threonine kinase)
